# abnormal protein localization during meiotic cell cycle

Organism: Schizosaccharomyces pombe
Source: PomBase single-locus phenotype annotations

A cell phenotype that affects the localization of a protein in a cell during the meiotic cell cycle. A protein may be observed in a place where it is not normally found, absent from a place where it is normally found, or both.

Genes whose perturbation gives this phenotype (1):
- bqt1 (bouquet formation protein Bqt1): bqt1delta (deletion, microscopy) PMID:29123917

Further genes annotated to more specific terms (66):
- dhc1 (dynein heavy chain, minus-end directed microtubule motor Dhc1)
- cdc16 (two-component GAP Cdc16)
- cut12 (protein Cut12)
- bqt2 (bouquet formation protein Bqt2)
- cdc11 (SIN component scaffold protein cdc11)
- mcp6 (horsetail movement protein Hrs1/Mcp6)
- swi6 (heterochromatin (HP1) family chromodomain protein Swi6)
- taz1 (telomere length regulator)
- fim1 (fimbrin)
- plo1 (Polo kinase Plo1)
- rec27 (meiotic recombination protein Rec27)
- cdc2 (cyclin-dependent protein kinase Cdk1/Cdc2)
- myo1 (myosin I myo1)
- sid4 (SIN component scaffold protein Sid4)
- cam1 (calmodulin)
- pli1 (SUMO E3 ligase Pli1)
- hhp1 (serine/threonine protein kinase (CK1 family) Hhp1)
- cnp3 (centromere protein)
- cnp1 (centromere-specific histone H3 CENP-A)
- spn7 (meiotic septin Spn7)
- hta2 (histone H2A beta)
- atg7 (activating enzyme Atg7p)
- par1 (serine/threonine protein phosphatase PP2A regulatory subunit B-56 Par1)
- dis1 (TOG/XMAP215 microtubule plus end tracking polymerase Dis1)
- spo15 (mitotic and meiotic spindle pole body protein, gamma tubulin complex linker-related Spo15)
- spn2 (septin spn2)
- alp14 (microtubule polymerase alp14)
- arp1 (centractin family actin-like protein Arp1)
- hta1 (histone H2A alpha)
- sad1 (protein Sad1)
- rec8 (meiotic cohesin complex kleisin subunit Rec8)
- bub1 (protein kinase Bub1)
- klp2 (kinesin-14 family minus-end directed microtubule motor Klp2)
- act1 (actin)
- mmb1 (mitochondrial microtubule binder Mmb1)
- rec11 (meiotic cohesin complex STAG protein Rec11)
- dnm1 (dynamin-related GTPase Dnm1)
- rec25 (meiotic recombination protein Rec25)
- moa1 (meikin)
- dli1 (meiotic dynein intermediate light chain Dli1/Dil1)
- nuf2 (protein Nuf2)
- rec10 (meiotic recombination protein Rec10)
- cda1 (chitin deacetylase Cda1)
- npg1 (GTPase regulator)
- spo13 (protein Spo13)
- end4 (clathrin adaptor End4)
- cdc25 (protein tyrosine phosphatase Cdc25)
- rec12 (DNA topoisomerase type II (DSB-forming) Rec12/Spo11)
- spo7 (ArfGEF Spo7)
- sgo1 (shugoshin Sgo1)
- cdc31 (centrin)
- spn6 (septin Spn6)
- spn5 (meiotic septin Spn5)
- meu10 (GPI-anchored protein Meu10)
- pat1 (serine/threonine protein kinase Ran1/Pat1)
- nup132 (nucleoporin, WD repeat Nup132)
- erh1 (protein erh1)
- mug20 (protein mug20)
- alp7 (kinetochore-associated protein Alp7)
- hhp2 (serine/threonine protein kinase (CK1 family) Hhp2)
- ssm4 (dynactin microtubule-binding subunit, p150-Glued Ssm4)
- its3 (1-phosphatidylinositol-4-phosphate 5-kinase)
- byr4 (two-component GAP Byr4)
- spo5 (meiotic RNA-binding protein 1)
- ypt3 (Rab11 family GTPase Ypt3)
- spc7 (outer kinetochore KNL network protein, KNL-1 family member, blinkin, Spc7)

Identifier: FYPO:0004094
Synonyms: abnormal cellular protein localisation during meiotic cell cycle; abnormal cellular protein localization during meiotic cell cycle; abnormal protein localisation during meiotic cell cycle
Parent terms: is a abnormal protein localization; is a abnormal cellular process during meiotic cell cycle
Child terms with annotated genes: abnormal protein localization during meiosis (54); abnormal meiotic centromere clustering (6); decreased protein localization to ascospore wall (1); abolished protein localization during meiotic cell cycle (21); decreased protein localization to chromatin during meiotic cell cycle (2); abolished microtubule anchoring at cell cortex of cell tip during meiotic cell cycle (2)
